GO term: CCR4-NOT core complex
Species: Aspergillus nidulans FGSC A4
Database: Gene Ontology annotations
Description: The core of the CCR4-NOT complex. In Saccharomyces the CCR4-NOT core complex comprises Ccr4p, Caf1p, Caf40p, Caf130p, Not1p, Not2p, Not3p, Not4p, and Not5p.
Identifier: GO:0030015
Parent terms: is a intracellular protein-containing complex; part of CCR4-NOT complex
Aspect: cellular component
Evidence codes: IBA biological aspect of ancestor; IEA electronic annotation

Genes annotated directly (6):
- ANIA_03669 (CCR4-NOT core subunit CAF40): part of, IBA
- ccr4: part of, IEA
- ANIA_07628 (CCR4-NOT core DEDD family RNase subunit POP2): part of, IBA
- ANIA_04585 (uncharacterized protein): part of, IBA; IEA
- ANIA_05898 (CCR4-NOT core subunit CDC36): part of, IBA; IEA
- ANIA_04965 (CCR4-NOT core subunit CDC39): part of, IBA; IEA
